Organism: Rattus norvegicus
Source: Alliance of Genome Resources disease annotations
Evidence codes: IEA electronic annotation

Associated genes (1):
- Amotl1 (angiomotin-like 1): implicated via orthology, IEA based on AMOTL1 (Hsa)

Disease: craniofaciocardiohepatic syndrome
A syndrome characterized by orofacial clefting, congenital heart disease, tall stature with variable dysmorphic features, gastrointestinal involvement, and developmental delay that has material basis in heterozygous mutation in the AMOTL1 gene on chromosome 11q21.
Identifier: DOID:0070791
Synonyms: CFCHS
Parent terms: is a orofacial cleft; is a autosomal dominant disease; is a congenital heart disease; is a liver disease
